Organism: Homo sapiens
Source: Enrichr library DSigDB
Set type: genes related to a drug: targets, kinase assay hits, perturbation signatures and literature links
Resource: http://tanlab.ucdenver.edu/DSigDB/DSigDBv1.0/

Genes (17):
- APOB (apolipoprotein B)
- CCNB1 (cyclin B1)
- CCND1 (cyclin D1)
- CCND3 (cyclin D3)
- CDC20 (cell division cycle 20)
- CFL1 (cofilin 1)
- CXCL8 (C-X-C motif chemokine ligand 8)
- EIF4E (eukaryotic translation initiation factor 4E)
- GJA1 (gap junction protein alpha 1)
- IL1B (interleukin 1 beta)
- ITGAM (integrin subunit alpha M)
- NFKBIA (NFKB inhibitor alpha)
- RAD51 (RAD51 recombinase)
- SCNN1G (sodium channel epithelial 1 subunit gamma)
- TDP1 (tyrosyl-DNA phosphodiesterase 1)
- TYMP (thymidine phosphorylase)
- TYMS (thymidylate synthetase)

Gene set: Calpain inhibitor I CTD 00002578
